Organism: Homo sapiens
Source: miEAA, miRPathDB GO Molecular function mature

microRNAs (2):
hsa-miR-182-5p hsa-miR-1199-3p

microRNA set: metal ion:proton antiporter activity
